ABpraaappa
Caenorhabditis elegans, WormBase anatomy annotations

embryonic cell

Identifier: WBbt:0006483
Parent terms: is a embryonic cell

Genes expressed here (6):
- lim-4 (LIM/homeobox protein lim-4): WBPaper00026818 | enriched, WBPaper00061340
- hcp-3 (Histone H3-like centromeric protein hcp-3): enriched, WBPaper00061340 | uncertain, WBPaper00005281
- elt-6 (Transcription factor elt-6): WBPaper00004833
- nhr-2 (Nuclear hormone receptor family member nhr-2): uncertain, WBPaper00002779
- ten-1 (EGF-like domain-containing protein;Teneurin-1;Tox-GHH domain-containing protein): WBPaper00025239
- egl-18 (Putative transcription factor egl-18): WBPaper00004833

Genes expressed here: WBPaper00040986 (6):
- R144.3 (C2H2-type domain-containing protein)
- myrf-2 (Myelin regulatory factor homolog 2, N-terminal)
- saeg-2 (Suppressor of activated egl-4 protein 2)
- zip-8 (bZIP transcription factor 8)
- ceh-43 (Homeobox domain-containing protein;Homeobox protein ceh-43)
- cdc-5L (Cell division cycle 5-like protein)

Genes expressed here: enriched, WBPaper00061340 (296):
Y39B6A.37, C17E4.19, egl-43, smc-4, swsn-2.2, cye-1, T25E12.6, sft-1, C43D7.8, let-418, trx-1, pik-1, K02B12.2, fsn-1, EEED8.15, rsa-2, met-1, klp-19, C24H12.2, fzy-1, adt-2, drsh-1, C07A9.9, ceh-90, C01A2.1,
aipr-1, unk-1, chmp-7, Y71F9AL.7, hst-6, cec-10, Y27F2A.8, T02E9.5, lem-3, T01B10.5, F15A4.2, hcp-4, T27A1.2, F26F4.8, F47E1.4, mis-12, scc-1, fbxc-53, hlh-14, Y50D7A.10, tag-52, duxl-1, ceh-86, K01A6.5, T28C6.10,
C35D10.7, sap-49, cya-1, Y82E9BL.18, snpc-1.1, Y106G6H.14, arrd-1, hpl-2, mob-3, fbxc-25, JC8.7, sqr-1, F10E9.11, cdl-1, hlh-3, cank-26, hil-3, hrpa-1, psf-1, T25B9.8, F33E2.5, zipt-3, sas-5, T04H1.5, swsn-9,
ctf-18, npp-16, fbxb-115, cdc-25.2, fbxb-19, mus-101, fbxb-70, igcm-1, ify-1, pcmd-1, C09D4.4, ins-2, T25D10.4, T16A1.10, T28C6.3, snr-3, his-24, pri-2, slcr-46.3, ceh-62, T04D1.2, T27F6.10, nop-1, knl-2, sptf-1,
hmg-1.2, C49F5.6, orc-1, gmn-1, C06E7.4, tcl-2, sys-1, Y57G11C.36, C08F1.6, brd-1, sdz-14, set-3, Y17G9B.2, ceh-58, cav-1, T10F2.2, Y47G6A.32, T27F6.1, smgl-2, C03C10.2, cec-3, ccep-135, aph-2, metl-9, fbxb-8,
fbxa-103, C08F1.10, him-1, snpc-3.4, pcaf-1, Y95D11A.3, H06I04.5, slx-1, tag-342, elof-1, bmk-1, mdss-1, T07D4.5, tbb-4, pqn-59, C46C11.4, fbxc-19, T02G6.5, fbxc-30, sld-5, F26F4.5, unc-85, hst-3.2, bath-38, sto-1,
ekl-6, ces-1, efn-2, unc-61, fbxb-100, gem-4, C40A11.4, F33A8.7, F22E5.7, fbxb-45, ZC21.10, flh-3, fbxb-65, fbxb-67, unc-84, atz-1, T03F1.6, Y45G5AM.7, cdk-1, fbxb-106, ins-3, fkh-2, F26A3.5, unc-33, F42G2.2,
F53C3.11, Y94H6A.3, C04A11.2, C36B1.14, fbxb-107, fbxb-69, tdpo-1, cyb-1, fbxb-42, spe-45, W04A8.3, bra-1, fbxb-78, hcp-6, cdt-1, smrn-1, ceh-37, C17E4.1, erh-2, fbxb-26, fbxb-37, dgn-1, air-2, smu-2, C03D6.9,
Y45G5AM.5, mcm-5, Y22D7AL.7, fbxc-29, gex-2, M01D1.12, spe-29, fbxb-18, magu-2, C41H7.2, fbxc-15, mix-1, R04A9.7, F53H1.4, sas-4, gpc-1, tpxl-1, mtx-1, div-1, set-1, srh-200, hmg-1.1, ttc-5, Y75B8A.18, egl-46,
lelo-3, Y47G6A.31, kbp-2, fbxb-41, F37B12.3, htz-1, C02B10.3, ncbp-2, str-81, C41D11.9, F10C1.9, ztf-11, kvs-2, fubl-1, cpf-1, Y51H7C.15, del-4, ttbk-7, T02C1.2, K09E9.3, C06E1.1, prp-38, sas-7, cest-29, citk-1,
Y39G8B.2, C39D10.5, C03C10.5, C09G4.4, ced-8, F56A8.4, arp-6, enee-1, ZK430.5, fbxc-20, unc-75, zyg-1, smo-1, cyn-13, rif-1.1, vab-2, T28B8.1, fbxb-66, W04A8.1, Y71F9AL.6, Y56A3A.28, edc-4, cnt-2, egl-44, F48E3.6,
C24H12.1, cutl-20, math-34, bub-1, hil-2, let-504, gcna-1, mom-5, ceh-21, dct-1, lron-11, F33H2.6, tads-1, mks-5, fbxb-102, pif-1, C40A11.2, F22E5.20, sdz-5, C40A11.6, sgo-1
